# excessive tearing

Organism: Rattus norvegicus
Source: Rat Genome Database disease ontology annotations
Evidence codes: ISO sequence orthology

Genes annotated directly (4):
- Cyp1b1 (cytochrome P450, family 1, subfamily b, polypeptide 1): ISO from ClinVar PMID:17164573
- Frem2 (FRAS1 related extracellular matrix 2): ISO from ClinVar PMID:25741868
- Ptprq (protein tyrosine phosphatase, receptor type, Q): ISO from ClinVar
- Dkc1 (dyskerin pseudouridine synthase 1): ISO from ClinVar

Identifier: DOID:13757
Synonyms: epiphora; excessive tear production; watering eye
Parent terms: is a lacrimal apparatus disease
